Organism: Danio rerio
Source: Gene Ontology annotations
Aspect: biological process
Evidence codes: IBA biological aspect of ancestor; IEA electronic annotation; ISS sequence or structural similarity

Genes annotated directly (6):
- aldh9a1b: involved in, ISS
- aldh9a1a.1: involved in, ISS
- aldh3a2a: involved in, IEA
- aldh3a2b: involved in, IEA; IBA
- aldh3a1: involved in, IEA
- aldh3b4: involved in, IEA; IBA

Further genes annotated to more specific terms (22):
adh5l, adh8b, akr1a1a, akr1a1b, bco2a, cyp26a1, gatd1, hagh, hoga1, hyi, park7, pdxka, pdxkb, pnkd, pnpo, rpe65a, rpe65b, rpe65c, tkta, tpi1a, tpi1b, ugl

GO term: aldehyde metabolic process
The chemical reactions and pathways involving aldehydes, any organic compound with the formula R-CH=O, as carried out by individual cells.
Identifier: GO:0006081
Synonyms: aldehyde metabolism; alkanal metabolic process; alkanal metabolism
Parent terms: is a metabolic process
Child terms with annotated genes: methylglyoxal metabolic process (6); glyceraldehyde-3-phosphate metabolic process (3); retinal metabolic process (5); pyridoxal metabolic process (1); pyridoxal 5'-phosphate metabolic process (3); aldehyde biosynthetic process (5); aldehyde catabolic process (8); formaldehyde metabolic process (2); glyoxylate metabolic process (3); glyoxal metabolic process (1)
